Organism: Aspergillus nidulans FGSC A4
Source: Gene Ontology annotations
Aspect: molecular function
Evidence codes: IBA biological aspect of ancestor; IEA electronic annotation

Genes annotated directly (1):
- coq4 (ubiquinone biosynthesis protein COQ4): enables, IBA; IEA

GO term: 4-hydroxy-3-methoxy-5-polyprenylbenzoate decarboxylase activity
Catalysis of the reaction: a 4-hydroxy-3-methoxy-5-(all-trans-polyprenyl)benzoate + H+ = a 2-methoxy-6-(all-trans-polyprenyl)phenol + CO2.
Identifier: GO:0120539
Parent terms: is a carboxy-lyase activity
